Organism: Sus scrofa
Source: Gene Ontology annotations
Aspect: biological process
Evidence codes: IBA biological aspect of ancestor; IEA electronic annotation

Genes annotated directly (1):
- SECISBP2L (SECIS binding protein 2 like): involved in, IEA

Genes annotated directly: involved in, IBA; IEA (4):
SEPSECS, EEFSEC, SECISBP2, TRNAU1AP

Complexes and other annotated entities (1):
- lncRNA (ENSSSCG00005036801.1): involved in, IEA

GO term: selenocysteine incorporation
The incorporation of selenocysteine into a peptide; uses a special tRNA that recognizes the UGA codon as selenocysteine, rather than as a termination codon. Selenocysteine is synthesized from serine before its incorporation; it is not a posttranslational modification of peptidyl-cysteine.
Identifier: GO:0001514
Parent terms: is a translational readthrough
